Structure: caudal vein plexus
Species: Danio rerio
Database: Alliance of Genome Resources curated wild-type expression
Description: Post-vent vasculature which forms an interconnecting network of venous tubes. The caudal vein plexus forms via a very active period of angiogenic sprouting, beginning at 25 hpf when venous endothelial cells of the posterior cardinal vein sprout and migrate ventrally, then fuse with neighboring tip cells. This process reiterates during a five-hour window, forming a primordial plexus by 30 hpf. By two days of development, the primitive caudal vein plexus has matured into a complex, well-perfused, venous vascular network. Starting at 4 dpf the caudal vein plexus starts to remodel and simplify.
Identifier: ZFA:0001286
Parent terms: is a developmental vascular plexus
Aspect: zebrafish anatomy

Genes expressed here (89):
- stab2 (stabilin 2): (Hatching:Long-pec, RNA in situ) PMID:29320626; (Pharyngula:Prim-5, RNA in situ) PMID:28500283; 1 more
- tgfbr3 (transforming growth factor, beta receptor III): (Pharyngula:High-pec, RNA in situ) PMID:26174808
- slc6a6b (solute carrier family 6 member 6b): (Pharyngula:Prim-15, RNA in situ) PMID:18407297
- fgfr4 (fibroblast growth factor receptor 4): (Pharyngula:Prim-5, RNA in situ) PMID:25200605
- dab2 (DAB adaptor protein 2): (Larval:Protruding-mouth, RNA in situ) PMID:15520368; (Pharyngula:Prim-5, RNA in situ) PMID:23959107; 1 more
- rab11ba (RAB11B, member RAS oncogene family, a): (Hatching:Long-pec, RNA in situ) PMID:31884948
- tgfbr2b (transforming growth factor beta receptor 2b): (Pharyngula:Prim-15, RNA in situ) PMID:27499523
- cnn2 (calponin 2): (Pharyngula:Prim-15, RNA in situ) PMID:16317011; (Pharyngula:Prim-5, RNA in situ) PMID:16317011
- mpx (myeloid-specific peroxidase): (Pharyngula:Prim-25, RNA in situ) PMID:18377226
- hoxd4a (homeobox D4a): (Hatching:Long-pec, RNA in situ) PMID:23554940
- fgfr3 (fibroblast growth factor receptor 3): (Pharyngula:Prim-5, RNA in situ) PMID:25200605
- otc (ornithine transcarbamylase): (Pharyngula:Prim-5, RNA in situ) PMID:35906287
- kitlgb (kit ligand b): (Pharyngula:Prim-5, RNA in situ) PMID:17257055
- f2r (coagulation factor II thrombin receptor): (Pharyngula:Prim-5, RNA in situ) PMID:21181945; (Hatching:Long-pec, RNA in situ) PMID:21181945; 1 more
- sulf1 (sulfatase 1): (Pharyngula:Prim-5, RNA in situ) PMID:20981828; (Pharyngula:Prim-5, RNA in situ) PMID:23959107
- timp2b (TIMP metallopeptidase inhibitor 2b): (Pharyngula:Prim-5, RNA in situ) PMID:24098510
- fgfr2 (fibroblast growth factor receptor 2): (Pharyngula:Prim-5, RNA in situ) PMID:25200605
- aggf1 (angiogenic factor with G-patch and FHA domains 1): (Pharyngula:Prim-25, RNA in situ) PMID:25564648
- dre-mir-138 (microRNA 138): (Pharyngula:Prim-5, RNA in situ) PMID:21288128
- mir126b (microRNA 126b): (Pharyngula:Prim-5, RNA in situ) PMID:21288128
- ptprb (protein tyrosine phosphatase receptor type b): (Pharyngula:Prim-5, RNA in situ) PMID:23251467; (Hatching:Long-pec, RNA in situ) PMID:23251467
- itgav (integrin subunit alpha V): (Pharyngula:Prim-15, RNA in situ) PMID:39846290; (Hatching:Long-pec, RNA in situ) PMID:23386126
- ackr5 (atypical chemokine receptor 5): (Hatching:Long-pec, RNA in situ) PMID:32832870
- stab1 (stabilin 1): (Hatching:Long-pec, RNA in situ) PMID:29320626
- ahr2 (aryl hydrocarbon receptor 2): (Pharyngula:Prim-25, RNA in situ) PMID:12151636; (Hatching:Long-pec, RNA in situ) PMID:12151636
- nr2f2 (nuclear receptor subfamily 2, group F, member 2): (Hatching:Long-pec, RNA in situ) PMID:25564648
- mob4 (MOB family member 4, phocein): (Hatching:Long-pec, RNA in situ) PMID:36915897
- twist1a (twist family bHLH transcription factor 1a): (Pharyngula:Prim-5, RNA in situ) PMID:27245171
- nr2f1a (nuclear receptor subfamily 2, group F, member 1a): (Pharyngula:Prim-15, RNA in situ) PMID:25157918; (Pharyngula:Prim-5, RNA in situ) PMID:25157918
- glula (glutamate-ammonia ligase (glutamine synthase) a): (Hatching:Long-pec, RNA in situ) PMID:39519113; (Larval:Protruding-mouth, RNA in situ) PMID:39519113; 1 more
- e2f8 (E2F transcription factor 8): (Hatching:Long-pec, RNA in situ) PMID:22903062
- ada2b (adenosine deaminase 2b): (Hatching:Long-pec, RNA in situ) PMID:24552284
- hif1ab (hypoxia inducible factor 1 subunit alpha b): (Pharyngula:Prim-5, RNA in situ) PMID:16997637
- grk4 (G protein-coupled receptor kinase 4): (Pharyngula:Prim-5, RNA in situ) PMID:36810260; (Hatching:Long-pec, RNA in situ) PMID:36810260
- fli1 (Fli-1 proto-oncogene, ETS transcription factor): (Pharyngula:Prim-5, RNA in situ) PMID:15520368; (Hatching:Long-pec, RNA in situ) PMID:9630750
- ndrg1a (N-myc downstream regulated 1a): (Pharyngula:Prim-5, RNA in situ) PMID:34665878
- birc5b (baculoviral IAP repeat containing 5b): (Pharyngula:Prim-5, RNA in situ) PMID:19323830
- ccdc80l1 (coiled-coil domain containing 80 like 1): (Pharyngula:Prim-25, RNA in situ) PMID:22384085; (Hatching:Long-pec, RNA in situ) PMID:22384085
- lrp4 (low density lipoprotein receptor-related protein 4): (Pharyngula:Prim-15, RNA in situ) PMID:30327840
- myb (MYB proto-oncogene, transcription factor): (Hatching:Long-pec, RNA in situ) PMID:17157041
- gtpbp1l (GTP binding protein 1, like): (Pharyngula:Prim-15, RNA in situ) PMID:36551964; (Hatching:Long-pec, RNA in situ) PMID:36551964; 1 more
- mycb (MYC proto-oncogene, bHLH transcription factor b): (Larval:Protruding-mouth, RNA in situ) PMID:17553562
- arhgef9b (Cdc42 guanine nucleotide exchange factor 9b): (Pharyngula:Prim-15, RNA in situ) PMID:25584797; (Pharyngula:Prim-5, RNA in situ) PMID:25584797
- sh3kbp1 (SH3-domain kinase binding protein 1): (Pharyngula:Prim-25, RNA in situ) PMID:23539215
- ftr82 (finTRIM family, member 82): (Pharyngula:Prim-15, RNA in situ) PMID:28098794; (Pharyngula:Prim-5, RNA in situ) PMID:28098794
- aplnra (apelin receptor a): (Pharyngula:Prim-5, RNA in situ) PMID:17085078
- ada2a (adenosine deaminase 2a): (Hatching:Long-pec, RNA in situ) PMID:24552284
- lrp1aa (low density lipoprotein receptor-related protein 1Aa): (Hatching:Long-pec, RNA in situ) PMID:22777006
- nrxn1a (neurexin 1a): (Pharyngula:Prim-15, RNA in situ) PMID:22516065
- st8sia6 (ST8 alpha-N-acetyl-neuraminide alpha-2,8-sialyltransferase 6): (Pharyngula:Prim-25, RNA in situ) PMID:30709055
- krit1 (KRIT1 ankyrin repeat containing): (Pharyngula:Prim-5, RNA in situ) PMID:18469344
- nlgn1 (neuroligin 1): (Pharyngula:Prim-15, RNA in situ) PMID:22516065
- thsd1 (thrombospondin, type I, domain containing 1): (Pharyngula:Prim-5, RNA in situ) PMID:26822228
- emilin2b (elastin microfibril interfacer 2b): (Pharyngula:Prim-5, RNA in situ) PMID:18095348
- gjb8 (gap junction protein beta 8): (Pharyngula:Prim-5, RNA in situ) PMID:35906287
- flt4 (fms related receptor tyrosine kinase 4): (Pharyngula:Prim-5, RNA in situ) PMID:28098794; (Pharyngula:Prim-5, RNA in situ) PMID:28500283; 1 more
- tagln2 (transgelin 2): (Pharyngula:Prim-25, RNA in situ) PMID:34319989
- cemip2 (cell migration inducing hyaluronidase 2): (Hatching:Long-pec, RNA in situ) PMID:21896629; (Pharyngula:Prim-15, RNA in situ) PMID:28118600
- rab11a (RAB11a, member RAS oncogene family): (Pharyngula:Prim-5, RNA in situ) PMID:31884948
- myca (MYC proto-oncogene, bHLH transcription factor a): (Larval:Protruding-mouth, RNA in situ) PMID:17553562
- pank2 (pantothenate kinase 2): (Hatching:Long-pec, RNA in situ) PMID:26476142
- mrc1a (mannose receptor, C type 1a): (Hatching:Long-pec, RNA in situ) PMID:29320626; (Pharyngula:Prim-5, RNA in situ) PMID:28500283; 1 more
- tmem230a (transmembrane protein 230a): (Hatching:Long-pec, RNA in situ) PMID:28542953; (Pharyngula:Prim-5, RNA in situ) PMID:28542953
- twist1b (twist family bHLH transcription factor 1b): (Pharyngula:Prim-5, RNA in situ) PMID:27245171
- tek (TEK tyrosine kinase, endothelial): (Hatching:Long-pec, RNA in situ) PMID:16009360; (Hatching:Long-pec, RNA in situ) PMID:19906867; 1 more
- cfp (complement factor properdin): (Pharyngula:Prim-5, RNA in situ) PMID:23416932; (Larval:Protruding-mouth, RNA in situ) PMID:23416932; 1 more
- fgfr1a (fibroblast growth factor receptor 1a): (Pharyngula:Prim-5, RNA in situ) PMID:25200605
- prox3 (prospero homeobox 3): (Pharyngula:Prim-5, RNA in situ) PMID:22216143
- twist2 (twist2): (Pharyngula:Prim-5, RNA in situ) PMID:27245171
- nr2f1b (nuclear receptor subfamily 2, group F, member 1b): (Pharyngula:Prim-5, RNA in situ) PMID:26572615
- mych (myelocytomatosis oncogene homolog): (Hatching:Long-pec, RNA in situ) PMID:17553562; (Pharyngula:Prim-25, RNA in situ) PMID:17553562; 1 more
- egfl7 (EGF like domain multiple 7): (Pharyngula:Prim-5, RNA in situ) PMID:21288128
- klf2a (KLF transcription factor 2a): (Pharyngula:Prim-25, RNA in situ) PMID:29577856
- ikzf1 (IKAROS family zinc finger 1 (Ikaros)): (Larval:Day 6, RNA in situ) PMID:17157041
- etsrp (ETS1-related protein): (Hatching:Pec-fin, RNA in situ) PMID:16336046; (Hatching:Long-pec, RNA in situ) PMID:16336046
- kank3 (KN motif and ankyrin repeat domains 3): (Hatching:Long-pec, RNA in situ) PMID:27292017; (Pharyngula:Prim-5, RNA in situ) PMID:27292017
- itgb3b (integrin subunit beta 3b): (Pharyngula:Prim-15, RNA in situ) PMID:39846290
- tie1 (tyrosine kinase with immunoglobulin-like and EGF-like domains 1): (Hatching:Long-pec, RNA in situ) PMID:16009360; (Pharyngula:Prim-15, RNA in situ) PMID:16009360
- tal1 (T-cell acute lymphocytic leukemia 1): (Pharyngula:Prim-5, RNA in situ) PMID:40074973; (Pharyngula:Prim-5, RNA in situ) PMID:18787069
- e2f7 (E2F transcription factor 7): (Hatching:Long-pec, RNA in situ) PMID:22903062
- mmrn2a (multimerin 2a): (Pharyngula:Prim-5, RNA in situ) PMID:18095348
- slc4a2b (solute carrier family 4 member 2b): (Pharyngula:Prim-25, RNA in situ) PMID:33044947; (Pharyngula:Prim-5, RNA in situ) PMID:33044947
- crip2 (cysteine rich protein 2): (Pharyngula:Prim-5, RNA in situ) PMID:40074973; (Larval:Day 4, RNA in situ) PMID:40074973; 3 more
- swap70b (switching B cell complex subunit SWAP70b): (Pharyngula:Prim-15, RNA in situ) PMID:24177263
- rasgrp4 (RAS guanyl releasing protein 4): (Hatching:Long-pec, RNA in situ) PMID:23184941; (Pharyngula:Prim-25, RNA in situ) PMID:23184941; 1 more
- kdrl (kinase insert domain receptor like): (Pharyngula:Prim-5, RNA in situ) PMID:28500283; (Pharyngula:Prim-25, RNA in situ) PMID:29577856; 1 more
- cpn1 (carboxypeptidase N subunit 1): (Pharyngula:Prim-15, RNA in situ) PMID:28500283; (Hatching:Long-pec, RNA in situ) PMID:28500283; 1 more
- tjp2a (tight junction protein 2a (zona occludens 2)): (Larval:Protruding-mouth, RNA in situ) PMID:17632043
- mir144 (microRNA 144): (Pharyngula:Prim-5, RNA in situ) PMID:21288128
